Organism: Sus scrofa
Source: Gene Ontology annotations
Aspect: biological process
Evidence codes: IBA biological aspect of ancestor; IEA electronic annotation

Genes annotated directly (4):
- BRCA1 (BRCA1 DNA repair associated): involved in, IBA
- CHFR (checkpoint with forkhead and ring finger domains): involved in, IBA; IEA
- NABP1 (nucleic acid binding protein 1): involved in, IBA; IEA
- NABP2 (nucleic acid binding protein 2): involved in, IBA; IEA

Genes annotated directly: involved in, IEA (5):
- INTS3 (integrator complex subunit 3)
- PABIR1 (PP2A Aalpha (PPP2R1A) and B55A (PPP2R2A) interacting phosphatase regulator 1)
- ETAA1 (ETAA1 activator of ATR kinase)
- ATR (ATR serine/threonine kinase)
- CHEK1 (checkpoint kinase 1)

Further genes annotated to more specific terms (31):
NAE1 BLM CLSPN MBTPS1 TICRR ABRAXAS1 TRIM39 TAOK2 IER3 FOXN3 MRNIP MRE11 FZR1 CDKN1A TOPBP1 NOP53 TAOK3 DTL ZNF830 BRSK1 BABAM1 NBN PLK1 HUS1 ATM
TAOK1 BRCC3 UIMC1 RINT1 DONSON BABAM2

GO term: mitotic G2/M transition checkpoint
A cell cycle checkpoint that detects and negatively regulates progression from G2 to M phase as part of a mitotic cell cycle.
Identifier: GO:0044818
Parent terms: is a mitotic cell cycle checkpoint signaling; is a negative regulation of G2/M transition of mitotic cell cycle
Child terms with annotated genes: mitotic G2 DNA damage checkpoint signaling (30); mitotic DNA replication checkpoint signaling (7)
